PMC9892020-41598 2023 28218 MOESM3 ESM.xlsx-Supplementary Table 2-D0 Up
Homo sapiens, Enrichr library Rummagene signatures

Study: PMC9892020
Set type: gene sets mined from supplementary tables of open-access papers
Resource: https://rummagene.com/

Labelled up (141):
ADARB1, AKAP9, ANK1, ANKDD1A, ANKRD12, APOBR, ASCC2, ATP6V0C, ATRX, BAG1, BBOF1, BNIP3L, BOD1L1, BPTF, CACNG8, CCDC175, CCDC18, CDC42BPA, CENPE, CEP290, CEP295, CHAF1A, CHD2, CLDND2, CNTLN,
CSPP1, DNAJC2, DPM2, DYNC2I1, EHBP1L1, EIF5B, EMC3, EPB42, ERICH1, ESF1, FLACC1, FRMD4A, FUS, FXR1, GCC2, GFI1B, GKAP1, GLRX5, GOLGA2, GOLGA4, GOLGB1, GSPT1, GUK1, GYPA, GYPB,
GYPE, H4C1, H4C11, H4C12, H4C13, H4C14, H4C15, H4C16, H4C2, H4C3, H4C4, H4C5, H4C6, H4C8, H4C9, HEMGN, HNRNPA2B1, HNRNPH3, ITSN1, KANK2, KDM6B, KIF20B, KLC3, LARP1B, MAF1,
MAN1A2, MIMS2, MKI67, MNS1, MUC6, MXI1, MYO5B, NCOR1, NEK1, NEMF, NEXN, NFIX, NUMA1, OBSCN, ODAD4, OSBP2, PCNT, PF4, PF4V1, PHAX, PLEC, PLEK2, PNN, POLR3G, PRRC2C,
PSMF1, RAB3IL1, RAD23A, RANBP6, RGS10, RIPOR3, RPL21, RPS10, RRBP1, RSF1, SEC62, SLC4A1, SLF1, SMC4, SNCA, SOX6, SPTB, STRN, SYNE2, TAF15, TESC, TLCD1, TMOD1, TMPRSS9, TOP2A,
TRIM56, TRIM58, TRIP11, TSLIG3A, TUBB2A, TUBB2B, UBALD1, UBAP2, UPF3B, USP47, WAPL, YBX3, ZC3H13, ZC3H6, ZNF580, ZSWIM9
